# B4GALT6

Organism: Homo sapiens
Source: miEAA, NPInter mature

microRNAs (44):
hsa-miR-1288-3p, hsa-miR-130b-3p, hsa-miR-134-5p, hsa-miR-148a-3p, hsa-miR-148b-3p, hsa-miR-149-3p, hsa-miR-152-3p, hsa-miR-183-3p, hsa-miR-186-3p, hsa-miR-204-5p, hsa-miR-205-5p, hsa-miR-20b-3p, hsa-miR-2117, hsa-miR-22-3p, hsa-miR-300, hsa-miR-30a-3p, hsa-miR-30b-3p, hsa-miR-30c-1-3p, hsa-miR-30d-3p, hsa-miR-30e-3p, hsa-miR-3115, hsa-miR-3118, hsa-miR-3163, hsa-miR-381-3p, hsa-miR-4318,
hsa-miR-517-5p, hsa-miR-517c-3p, hsa-miR-519a-3p, hsa-miR-519b-3p, hsa-miR-519c-3p, hsa-miR-545-3p, hsa-miR-548a-3p, hsa-miR-548e-3p, hsa-miR-548f-3p, hsa-miR-548x-3p, hsa-miR-570-3p, hsa-miR-579-3p, hsa-miR-587, hsa-miR-590-3p, hsa-miR-633, hsa-miR-656-3p, hsa-miR-664a-3p, hsa-miR-942-5p, hsa-miR-944
